ATR (ATR checkpoint kinase)
Homo sapiens, KEA3, BioGRID 2021 library

Content: binding partners from BioGRID

Interacting proteins (143):
- ABL1 (ABL proto-oncogene 1, non-receptor tyrosine kinase)
- AIRE (autoimmune regulator)
- ALDH3A2 (aldehyde dehydrogenase 3 family member A2)
- AP1B1 (adaptor related protein complex 1 subunit beta 1)
- AP3B1 (adaptor related protein complex 3 subunit beta 1)
- ARHGEF1 (Rho guanine nucleotide exchange factor 1)
- ARRB1 (arrestin beta 1)
- ATM (ATM serine/threonine kinase)
- ATR (ATR checkpoint kinase)
- ATRIP (ATR interacting protein)
- BCAT2 (branched chain amino acid transaminase 2)
- BIRC3 (baculoviral IAP repeat containing 3)
- BLM (BLM RecQ like helicase)
- BRCA1 (BRCA1 DNA repair associated)
- BRCA2 (BRCA2 DNA repair associated)
- BRD4 (bromodomain containing 4)
- BSG (basigin (Ok blood group))
- CA14 (carbonic anhydrase 14)
- CCNB2 (cyclin B2)
- CD274 (CD274 molecule)
- CDC5L (cell division cycle 5 like)
- CDC6 (cell division cycle 6)
- CDK2 (cyclin dependent kinase 2)
- CDK9 (cyclin dependent kinase 9)
- CDKN2A (cyclin dependent kinase inhibitor 2A)
- CDKN2C (cyclin dependent kinase inhibitor 2C)
- CEACAM21 (CEA cell adhesion molecule 21)
- CEP164 (centrosomal protein 164)
- CHD4 (chromodomain helicase DNA binding protein 4)
- CHEK1 (checkpoint kinase 1)
- CHEK2 (checkpoint kinase 2)
- CHUK (component of inhibitor of nuclear factor kappa B kinase complex)
- CINP (cyclin dependent kinase 2 interacting protein)
- CLSPN (claspin)
- CLTC (clathrin heavy chain)
- CREB1 (cAMP responsive element binding protein 1)
- CTBP2 (C-terminal binding protein 2)
- DCAF1 (DDB1 and CUL4 associated factor 1)
- DCLRE1C (DNA cross-link repair 1C)
- DTL (denticleless E3 ubiquitin protein ligase adapter)
- E2F1 (E2F transcription factor 1)
- E4F1 (E4F transcription factor 1)
- EDA (ectodysplasin A)
- EGFR (epidermal growth factor receptor)
- EP300 (EP300 lysine acetyltransferase)
- ETAA1 (ETAA1 activator of ATR kinase)
- ETV1 (ETS variant transcription factor 1)
- FAAP24 (FA core complex associated protein 24)
- FAM133B (family with sequence similarity 133 member B)
- FANCA (FA complementation group A)
- FANCD2 (FA complementation group D2)
- FANCI (FA complementation group I)
- FBXO32 (F-box protein 32)
- GYPA (glycophorin A (MNS blood group))
- GYPB (glycophorin B (MNS blood group))
- H2AX (H2A.X variant histone)
- H4C1 (H4 clustered histone 1)
- HDAC1 (histone deacetylase 1)
- HDAC2 (histone deacetylase 2)
- HELQ (helicase, POLQ like)
- HSP90AA1 (heat shock protein 90 alpha family class A member 1)
- HSPA4 (heat shock protein family A (Hsp70) member 4)
- HTR6 (5-hydroxytryptamine receptor 6)
- HUS1 (HUS1 checkpoint clamp component)
- IKBKG (inhibitor of nuclear factor kappa B kinase regulatory subunit gamma)
- INTS3 (integrator complex subunit 3)
- KIF14 (kinesin family member 14)
- KRAS (KRas proto-oncogene, GTPase)
- LIG4 (DNA ligase 4)
- LRRC31 (leucine rich repeat containing 31)
- LYPD3 (LY6/PLAUR domain containing 3)
- MCM2 (minichromosome maintenance complex component 2)
- MCM7 (minichromosome maintenance complex component 7)
- MCPH1 (microcephalin 1)
- MKI67 (marker of proliferation Ki-67)
- MRE11 (MRE11 double strand break repair nuclease)
- MSH2 (mutS homolog 2)
- MSH6 (mutS homolog 6)
- MST1R (macrophage stimulating 1 receptor)
- MTA1 (metastasis associated 1)
- MTA2 (metastasis associated 1 family member 2)
- MTMR4 (myotubularin related protein 4)
- NBN (nibrin)
- NCOA2 (nuclear receptor coactivator 2)
- NCR3LG1 (natural killer cell cytotoxicity receptor 3 ligand 1)
- NOSIP (nitric oxide synthase interacting protein)
- NT5E (5'-nucleotidase ecto)
- OPRM1 (opioid receptor mu 1)
- PA2G4 (proliferation-associated 2G4)
- PABPN1 (poly(A) binding protein nuclear 1)
- PALB2 (partner and localizer of BRCA2)
- PDGFRB (platelet derived growth factor receptor beta)
- PGRMC1 (progesterone receptor membrane component 1)
- PIK3CA (phosphatidylinositol-4,5-bisphosphate 3-kinase catalytic subunit alpha)
- PINK1 (PTEN induced kinase 1)
- PLA2G4C (phospholipase A2 group IVC)
- PLEC (plectin)
- PLEKHA4 (pleckstrin homology domain containing A4)
- PMS1 (PMS1 homolog 1, mismatch repair system component)
- POLD1 (DNA polymerase delta 1, catalytic subunit)
- POLN (DNA polymerase nu)
- POU5F1 (POU class 5 homeobox 1)
- PPP2R3A (protein phosphatase 2 regulatory subunit B''alpha)
- PVR (PVR cell adhesion molecule)
- RAD1 (RAD1 checkpoint DNA exonuclease)
- RAD17 (RAD17 checkpoint clamp loader component)
- RAD9A (RAD9 checkpoint clamp component A)
- RASSF1 (Ras association domain family member 1)
- RHEB (Ras homolog, mTORC1 binding)
- RPA1 (replication protein A1)
- RPA2 (replication protein A2)
- RPA3 (replication protein A3)
- SCARA3 (scavenger receptor class A member 3)
- SCN2B (sodium voltage-gated channel beta subunit 2)
- SCN3B (sodium voltage-gated channel beta subunit 3)
- SMC1A (structural maintenance of chromosomes 1A)
- SNIP1 (Smad nuclear interacting protein 1)
- SNW1 (SNW domain containing 1)
- SOCS1 (suppressor of cytokine signaling 1)
- SPSB1 (splA/ryanodine receptor domain and SOCS box containing 1)
- SYCP3 (synaptonemal complex protein 3)
- TELO2 (telomere maintenance 2)
- TERT (telomerase reverse transcriptase)
- TNFRSF1A (TNF receptor superfamily member 1A)
- TNFSF8 (TNF superfamily member 8)
- TOPBP1 (DNA topoisomerase II binding protein 1)
- TP53 (tumor protein p53)
- TP53BP1 (tumor protein p53 binding protein 1)
- TPT1 (tumor protein, translationally-controlled 1)
- TTI1 (TELO2 interacting protein 1)
- TUBG1 (tubulin gamma 1)
- UHRF2 (ubiquitin like with PHD and ring finger domains 2)
- UPF1 (UPF1 RNA helicase and ATPase)
- USP20 (ubiquitin specific peptidase 20)
- VASN (vasorin)
- VIRMA (vir like m6A methyltransferase associated)
- VSIG1 (V-set and immunoglobulin domain containing 1)
- VSIG2 (V-set and immunoglobulin domain containing 2)
- WRN (WRN RecQ like helicase)
- XPA (XPA, DNA damage recognition and repair factor)
- XPC (XPC complex subunit, DNA damage recognition and repair factor)
- XRCC5 (X-ray repair cross complementing 5)
- YBX3 (Y-box binding protein 3)
